# cln6

Organism: Homo sapiens
Source: Harmonizome dataset GeneRIF Biological Term Annotations
Set type: biological term
Association: gene-biological term associations from literature-supported statements describing functions of genes
Measurement: association by literature curation

ceroid-lipofuscinosis, neuronal 6, late infantile, variant. This gene is one of eight which have been associated with neuronal ceroid lipofuscinoses (NCL). Also referred to as Batten disease, NCL comprises a class of autosomal recessive, neurodegenerative disorders affecting children. The genes responsible likely encode proteins involved in the degradation of post-translationally modified proteins in lysosomes. The primary defect in NCL disorders is thought to be associated with lysosomal storage function. [provided by RefSeq, Oct 2008] (NCBI Entrez Gene Database, 54982)

Genes (3):
CLN6 CLN5 CLN3
